Atg12 transferase activity
Sus scrofa, Gene Ontology annotations

Catalysis of the transfer of ATG12 from one protein to another via the reaction X-ATG12 + Y = Y-ATG12 + X, where both X-ATG12 and Y-ATG12 are covalent linkages.

Identifier: GO:0019777
Parent terms: is a ubiquitin-like protein transferase activity
Child terms with annotated genes: Atg12 conjugating enzyme activity (1)
Aspect: molecular function
Evidence codes: IEA electronic annotation

Genes annotated directly (1):
- ATG3 (autophagy related 3): enables, IEA

Further genes annotated to more specific terms (1):
ATG10
